metanephros development
Homo sapiens, miEAA, miRPathDB GO Biological process mature

microRNAs (15):
- hsa-miR-6836-5p
- hsa-miR-29b-3p
- hsa-miR-451a
- hsa-miR-199a-5p
- hsa-miR-34a-3p
- hsa-miR-29a-3p
- hsa-miR-184
- hsa-miR-125a-5p
- hsa-miR-145-5p
- hsa-miR-140-5p
- hsa-miR-153-3p
- hsa-miR-6132
- hsa-miR-34c-5p
- hsa-miR-29c-3p
- hsa-miR-9-5p
